SNORA58 (Homo sapiens): relations recorded in curated interaction databases

SNORA58 interacts with RNA28S5 (IntAct) [PMID 27184079].